Phenotype: decreased methylenetetrahydrofolate reductase (NADPH) activity
Species: Schizosaccharomyces pombe
Database: PomBase single-locus phenotype annotations
Description: A molecular function phenotype in which the observed rate of methylenetetrahydrofolate reductase (NADPH) activity is decreased.
Identifier: FYPO:0002697
Synonyms: reduced methylenetetrahydrofolate reductase (NADPH) activity
Parent terms: is a decreased catalytic activity; is a abnormal methylenetetrahydrofolate reductase (NADPH) activity

Genes whose perturbation gives this phenotype (2):
- met11 (methylenetetrahydrofolate reductase Met11): met11delta (deletion, Enzyme assay data) PMID:12112238
- met9 (methylenetetrahydrofolate reductase Met9): met9::ura4+ (disruption, Null, Enzyme assay data) PMID:12112238
